Organism: Gallus gallus
Source: Gene Ontology annotations
Aspect: biological process
Evidence codes: IBA biological aspect of ancestor; IEA electronic annotation

Genes annotated directly (4):
- CARTPT (CART prepropeptide): involved in, IBA; IEA
- GPR137B (G protein-coupled receptor 137B): involved in, IBA
- INPP5D (inositol polyphosphate-5-phosphatase D): involved in, IBA
- LOC100859819 (cocaine- and amphetamine-regulated transcript protein-like): involved in, IBA

GO term: negative regulation of bone resorption
Any process that stops, prevents, or reduces the frequency, rate or extent of bone resorption.
Identifier: GO:0045779
Synonyms: down regulation of bone resorption; down-regulation of bone resorption; downregulation of bone resorption
Parent terms: is a regulation of bone resorption; is a negative regulation of bone remodeling
Regulates: negatively regulates bone resorption
